# Smith-McCort dysplasia 2

Organism: Rattus norvegicus
Source: Alliance of Genome Resources disease annotations
Evidence codes: IEA electronic annotation

A Smith-McCort dysplasia that is characterized by short trunk dwarfism with a barrel-shaped chest, rhizomelic limb shortening and that has material basis in homozygous or compound heterozygous mutation in the RAB33B gene on chromosome 4q31.

Associated genes (1):
- Rab33b (RAB33B, member RAS oncogene family): implicated via orthology, IEA based on RAB33B (Hsa), Rab33b (Mmu)

Identifier: DOID:0081271
Synonyms: SMC2
Parent terms: is a Smith-McCort dysplasia
